Organism: Rattus norvegicus
Source: Alliance of Genome Resources disease annotations
Evidence codes: IEA electronic annotation

Associated genes (1):
- Slc25a38 (solute carrier family 25, member 38): implicated via orthology, IEA based on SLC25A38 (Hsa)

Disease: autosomal recessive pyridoxine-refractory sideroblastic anemia 2
A sideroblastic anemia that is characterized by microcytic hypochromic anemia and iron overload, and has material basis in autosomal recessive inheritance of mutation in the SLC25A38 gene.
Identifier: DOID:0060065
Synonyms: autosomal recessive pyridoxine-refractory sideroblastic anaemia 2; pyridoxine-refractory autosomal recessive sideroblastic anaemia; pyridoxine-refractory autosomal recessive sideroblastic anemia; pyridoxine-refractory sideroblastic anemia 2; SIDBA2; SIDEROBLASTIC ANEMIA 2
Parent terms: is a autosomal recessive disease; is a sideroblastic anemia
